Organism: Homo sapiens
Source: Probes & Drugs

Targets (6):
- ADAM17 (ADAM metallopeptidase domain 17): biochemical pActivity 7.67
- MMP2 (matrix metallopeptidase 2): biochemical pActivity 8.74
- MMP1 (matrix metallopeptidase 1): biochemical pActivity 8.66
- MMP8 (matrix metallopeptidase 8): biochemical pActivity 8.52
- MMP7 (matrix metallopeptidase 7): biochemical pActivity 7.96
- MMP3 (matrix metallopeptidase 3): biochemical pActivity 7.92

Compound: BB1101
